positive regulation of meiotic DNA double-strand break formation (GO:1903343)
Homo sapiens, miEAA, GO Annotations indirect mature

microRNAs (1):
hsa-miR-7-5p
